SCNN1G (Homo sapiens): relations recorded in curated interaction databases

SCNN1G interacts with AP1M2 (BioGRID) [PMID 17381423]; COMMD1 (IntAct/BioGRID) [PMID 14645214]; COMMD10 (BioGRID) [PMID 29997525]; CTSD (BioGRID) [PMID 26344197]; EPN1 (BioGRID) [PMID 16574660]; MAPK1 (HPRD) [PMID 11805112]; MRPL12 (IntAct/BioGRID) [PMID 30021884]; NEDD4 (IntAct/BioGRID/HPRD) [PMID 10642508, 11244092, 11359767, 12167593, 17013377]; NEDD4L (BioGRID/HPRD) [PMID 11244092, 11802777, 12876068, 15328345, 16416336, 16716084 and 1 more]; SCNN1A (IntAct/BioGRID/HPRD) [PMID 10409621, 16423824, 21775436, 27903760]; SCNN1B (IntAct/BioGRID/HPRD) [PMID 8986818, 21775436, 22526458]; SCNN1D (IntAct/HPRD) [PMID 7499195, 16423824]; SERP1 (BioGRID) [PMID 22526458]; SOX4 (BioGRID) [PMID 25969425]; STX1A (BioGRID/HPRD) [PMID 14996668]; USP10 (HPRD) [PMID 18632802]; USP2 (BioGRID) [PMID 18701608, 21478478]; USP8 (BioGRID) [PMID 23297398]; WWP2 (BioGRID/HPRD) [PMID 12167593].
SCNN1G is in a complex with SCNN1A (IntAct/CORUM) [PMID 7499195, 12136275, 14681455, 15821171, 16423824, 21775436 and 1 more]; SCNN1B (IntAct/CORUM) [PMID 7499195, 12136275, 14681455, 15821171, 16423824, 21775436 and 1 more]; SCNN1D (IntAct/CORUM) [PMID 12136275, 14681455, 15821171, 16423824, 21775436, 24043776].